hsa-miR-4424
Homo sapiens, Harmonizome dataset TargetScan Predicted Nonconserved microRNA Targets

Link: http://www.targetscan.org/cgi-bin/targetscan/vert_70/targetscan.cgi?mirg=hsa-miR-4424
Set type: microRNA
Association: target gene-microRNA associations predicted using nonconserved miRNA seed sequences
Measurement: association by computational motif search

Genes (269):
UTY, CTCFL, ODF2L, PKHD1, VIP, SLC44A4, GLIPR1L1, TAGAP, LECT2, EPHA3, RFC5, AKNAD1, FMO5, GOLGA6L10, GIMAP1, PDK4, BBOF1, MS4A6A, GAPVD1, GOLGA6L1, GBP2, PAX9, SLC28A3, NECAP2, CTNNA3,
RAB11A, HDX, ETV7, GOLGA6L6, FNDC3A, SPEG, SMPDL3B, BTAF1, PCDHGA7, PPFIA1, LDB3, CCN2, UHRF1, ZC3H7A, GRIA3, TMEM167B, ZNF160, CATSPERT, ARHGEF33, BEST1, TBC1D32, GJB6, CCDC102B, YPEL2, GPBP1,
COL14A1, USP1, PTPN11, SLC38A9, ZMAT2, STOM, HNRNPLL, PER3, WDR11, MLF1, CD80, HPS4, FAM117B, TAFA2, KIF2A, RAB10, PRIM2, CPNE8, OAS2, MORN5, RERG, GRIN3A, NUP42, TMEM212, PGR,
ZNF354C, POLR3F, SLCO1A2, GIMAP6, TSHR, KRT40, NARS1, CLDN23, GALK2, SAPCD1, PKP2, LUZP2, SP5, PLPP1, DUT, RAPGEF4, SH3GLB1, TEX14, NSRP1, ACBD7, ALMS1, HSPA1A, SUCNR1, LRRN1, TIAL1,
SC5D, CNBP, FYB1, ELP3, KLHL23, PTPN20, PHOSPHO2-KLHL23, SSPN, MUC4, TYMS, PROS1, UFC1, USP24, MTOR, F2RL2, RNASEL, SEC14L1, KLRD1, CLLU1, EID2B, CEP120, RNF145, CNTN1, SCLY, NUCB2,
DZIP1L, ATP6V0D2, LY6K, SAMD9, SAMSN1, CCAR1, CSNK2A1, CTXN2, SPATA6L, CT45A5, TSSK1B, SRBD1, GTF2H1, REPS1, ZNF577, ZNF572, ACTR3C, IFT57, ADAM22, SYF2, GLUD1, MBP, MZT1, GHR, PJA2,
CTTNBP2, N4BP2, NAA16, AP4E1, HEPHL1, TREM1, ZNF607, EFHB, ZNF22, PITPNC1, VASH1, FEM1A, SH2D1A, SOCS4, BRD8, PRSS58, EDA2R, SMARCAD1, ST13, TMEM161B, DCAF1, TAF4B, COL3A1, CAPN6, LIX1L,
PPARA, KHNYN, MAP7, WNT16, SOD1, SCUBE3, GNA12, AGO4, ZBTB24, SLCO4C1, EXOC6, SPRR1A, MKRN3, SMIM17, RPL37, CREB5, ELOC, COLQ, TSLP, CCL8, SLC40A1, VSIG10L, GPCPD1, LACTB, XRRA1,
PHF20L1, SYNPR, TXNL4A, SLCO1C1, TRPM3, ERVFRD-1, DSG1, ALDH1B1, SETD6, POLE2, DBNDD2, ABCD2, MEIOB, PPP1R3G, ZNF280D, NTRK2, MKRN2, EYS, SERP1, ZNF92, EMCN, SEPTIN14, GALNT7, RALGAPA1, RRAS2,
HECA, WIPF2, C9, PARP15, REEP3, WDR64, DKK2, KIF21A, SPATA31D3, CEACAM7, TAF1, COL6A6, INPP4A, SIM1, ZNF850, FYN, SLC15A5, OC90, NIFK, GTPBP1, USP38, COX11, NKAIN1, HS3ST3B1, ATL2,
SMAD5, SPRING1, ZNHIT6, NIPSNAP2, TANC1, GGACT, OSGEPL1, PTHLH, CLK4, SF3A1, CNKSR3, SKIC3, B3GNT4, TRRAP, OOSP2, PBRM1, TMEM26, UBR7, LCA5
